Organism: Xenopus tropicalis
Source: Alliance of Genome Resources disease annotations
Evidence codes: IEA electronic annotation

Associated genes (1):
- mbd5 (methyl-CpG binding domain protein 5): implicated via orthology, IEA based on MBD5 (Hsa)

Disease: autosomal dominant intellectual developmental disorder 1
An autosomal dominant intellectual developmental disorder that has material basis in an autosomal dominant mutation of the MBD5 gene on chromosome 2q23.1.
Identifier: DOID:0070031
Synonyms: autosomal dominant mental retardation 1; autosomal dominant non-syndromic intellectual disability 1; intellectual disability, autosomal dominant 1; MBD5 associated neurodevelopmental disorder; MBD5-related condition; MRD1
Parent terms: is a autosomal dominant intellectual developmental disorder
